# PMC2896697-425939.f1.xls-UP-hsa-mir-615

Organism: Homo sapiens
Source: Enrichr library Rummagene signatures
Set type: gene sets mined from supplementary tables of open-access papers
Resource: https://rummagene.com/

Labelled up (81):
CDH2, ZCCHC3, CTIF, RAB5B, ADAMTS14, PHLDA3, MPDU1, ZBTB47, SEMA4C, SAMD10, NLGN2, SCN2B, PITX1, MED29, HCN4, MSI1, EFNA3, COL5A1, ESRRA, IGF2, TRAF4, PAX5, CYTH2, ELN, PHF8,
CENPB, SP7, HIP1, FBXL16, VSTM2L, FOXP4, DMBX1, CPLX2, NCSTN, EIF5A2, SLC22A3, HIC2, SHANK3, DNAJC6, CENPP, GUCY2D, DBN1, TEAD2, SERTAD3, MNT, NCAM1, SOX12, DRD2, ETS1, AGAP2,
MGRN1, RAB24, JUND, LRRC73, RNF121, PPP1R12B, ARL8A, SHMT2, PRCC, GGT7, B4GALT3, ZC3H7B, NACC1, NECTIN4, WNK1, RXRB, OAS3, CD3E, RGS6, HAPLN4, PPP5C, ARF3, TMEM132B, ZBTB7B, LINGO1,
BRCA1, SCRT2, RIMS4, GRIA4, TBC1D10C, MAP3K11

Study: PMC2896697
